# VP3.15 dihydrobromide

Organism: Homo sapiens
Source: Probes & Drugs

Targets (4):
- GSK3A (glycogen synthase kinase 3 alpha): biochemical pActivity 6.06
- GSK3B (glycogen synthase kinase 3 beta): biochemical pActivity 6.06
- PDE7A (phosphodiesterase 7A): biochemical pActivity 5.8
- PDE7B (phosphodiesterase 7B): biochemical pActivity 5.8
